EMCN (Homo sapiens): relations recorded in MSigDB transcription factor motif sets

EMCN has its expression controlled by BPTF; FOXA1; FOXO4; HOXA4; KAT2B; NF1; NKX2-1; PBX1; SOX5; SPI1; SRY; STAT5A; STAT6.